CLDN1
Homo sapiens, Harmonizome dataset Pathway Commons Protein-Protein Interactions

claudin 1. Tight junctions represent one mode of cell-to-cell adhesion in epithelial or endothelial cell sheets, forming continuous seals around cells and serving as a physical barrier to prevent solutes and water from passing freely through the paracellular space. These junctions are comprised of sets of continuous networking strands in the outwardly facing cytoplasmic leaflet, with complementary grooves in the inwardly facing extracytoplasmic leaflet. The protein encoded by this gene, a member of the claudin family, is an integral membrane protein and a component of tight junction strands. Loss of function mutations result in neonatal ichthyosis-sclerosing cholangitis syndrome. [provided by RefSeq, Jul 2008] (NCBI Entrez Gene Database, 9076)

Link: http://www.ncbi.nlm.nih.gov/gene/9076
Set type: interacting protein
Association: protein-protein associations from low-throughput or high-throughput protein-protein interaction data
Measurement: association by data aggregation

Genes (17):
BRD4, TJP2, TJP3, CLDN5, CLDN7, DRG1, TJP1, TACSTD2, MMP2, WNK4, MMP14, AFDN, PATJ, NECTIN3, MPDZ, CLDN3, LNX1
